Organism: Homo sapiens
Source: Harmonizome dataset Allen Brain Atlas Prenatal Human Brain Tissue Gene Expression Profiles
Set type: tissue
Association: gene-tissue associations by differential expression of gene across tissues
Measurement: gene expression by microarray

High expression (902):
FAM171A2, NIPAL4, CHRDL2, FREM3, KCNH4, PAX2, SKAP1, PAX8, LBX1-AS1, FMR1NB, FAM47A, HCG4, TNMD, IQSEC3, NPPC, ADAMTS5, GPC3, LAMP5, HOXB7, LOC100131582, TLX3, DISC1, HS3ST3B1, MBTPS2, GRB14,
CAMTA1, HOXB-AS3, OR7G2, MYH3, HS3ST3A1, ALB, TAAR5, CYP4F8, LOC100240735, NME3, HOXA3, LGALS2, HOXB4, MPP7, HOXB6, GPR45, RAB38, ZNF846, OR52N2, MYOZ3, KCNH5, ALPP, C5orf58, AMPH, PLCB1,
CNGB3, WDR87, COMMD5, NXPH2, SPOCK3, TXNDC2, HOXB5, PLEKHG6, HOXA6, PABPC5, EGR2, KRTAP26-1, USP18, HOXA-AS2, LOC441228, ZBTB1, C9orf152, PNMA5, TRPV1, ZAN, CYSLTR2, CHMP2B, VGLL3, PATE2, ASIC4,
SMCR5, CHST5, HOXB3, NOS1, HOXA4, WIF1, PLSCR5, ASB18, CRYBG1, MAT1A, LOC100240734, PWARSN, GBA3, IGLL3P, LOC151174, ASPHD1, LOC100131289, PRSS2, PCDH7, TMEM255A, HNF1A-AS1, SFRP5, MYF6, SOS2, KRT25,
HOXB2, SALL3, GRPEL2, DUSP19, NOD2, ISM1, RTBDN, PRR5, SLC2A13, PCP4L1, LOC732272, OMG, EBF3, BMP4, DCAF8L2, UBR3, B4GALT6, SGIP1, LINC01116, LINC02915, FBP1, POU2AF3, PCDHGC4, POMGNT2, SYTL2,
DARS2, IFI6, SHC4, SEMA4G, PDE4C, ZC4H2, COLEC10, KRT24, GPR83, LGALS9, XCL1, KIAA1143, FCRL2, C12orf56, PHOX2B, ZMAT4, LRBA, HOXA2, RWDD2B, LYNX1, TM4SF4, HOXA7, ABCC12, FETUB, SELENOM,
HTR7P1, RAMP2-AS1, ATP6V1A, TMEM114, FBXL14, PIAS1, NMS, TRIM48, GLTP, CCDC85A, PDIA2, TMIE, PCDHGB3, KCNC1, SDK2, OR14C36, LINC01559, PAGE5, FBXO9, FCER1G, HOXD3, LINC00158, HROB, IFI27, LRRK2,
RUNDC3B, SSTR1, IL4I1, LGI1, HLA-DOB, CHRD, KLF5, ERAP1, CLPSL2, PAEP, KRT3, GJA1, CRYGA, RNF6, SIGLEC6, MLN, RTN4R, FLJ20712, DCST2, DPP8, TNIP3, NPPA, FAR1, BEST2, BRINP1,
MSRB2, PRLR, PTGER4, HOPX, HCG9, OR10H4, SMCO3, PRR27, UTS2B, SNCG, AQP6, NHS, SLC60A1, CT47A11, CREB3L1, ASB16, CD8B, GAL, DLAT, MESP2, ITGA4, LINC02907, SLC6A5, PRKCB, LEMD3,
VAMP1, AUNIP, EFR3A, ADAMTS19, CARINH, MKX, LPO, LRP2, ATP8B3, PRSS3P2, DPPA4, OCIAD1, ASCL5, SERPINA5, ZNF804B, HTR1D, FBXL19, ABHD16B, ZNF136, IGFALS, DNAH6, PTGR3, KLF9, SERPINA6, OR2T12,
TEX56P, CASD1, SULT1A4, NINJ2, ASTN2, TMEM207, LOC642131, EOGT, PTCHD1, LINGO3, ROPN1B, CHD5, RBAKDN, SLC7A14, CPA4, APOB, JMJD1C-AS1, IL10RB, NPPB, FGF17, PASD1, FGF3, PSORS1C2, SUSD5, GPHA2,
NSUN5, NPSR1, TRIM51G, POU2AF1, KRT85, CCNQP1, ADGRD1, KCNT2, LHX1, CHRNA7, TEX29, MICU3, SKAP2, DPY19L2P2, FLT3, TNFSF9, MYH14, RBMS1, CPEB3, KRT72, HNF1B, CYFIP2, ERN2, PHLDA3, TTC9,
SHROOM2, SLC16A8, POTEE, LOH12CR2, PIP4P2, ZNF496, OR1E1, BTBD8, PRSS3, SLC12A5, LILRA4, ADCY10, BIRC3, CYP2A6, CXCL17, SLC22A4, MAN1B1-DT, POU4F1, NKX2-3, CBLL2, SLC22A16, PDE1B, HPCA, GRID2, HOXD1,
DGCR5, SLC38A8, MMP17, EBF1, TRABD2A, MCMDC2, TRIM51EP, TAS2R20, PNLDC1, GLDN, MIA3, PTGER2, LY6K, CSF3R, FRMPD1, BIK, RAPGEF3, TTLL2, SLC10A5, SST, SIGMAR1, PTPN20, GASK1B, ACAN, TRIM51,
ZNF630, MATK, ADD3, TSLP, LINGO2, TMEM191C, TFAP2B, ADAMTS18, CEACAM4, LINC02381, MEIS1, LGALS7B, PROK1, RHOG, CALCRL, ISG15, SNPH, SFTPC, TMEM26, ACSF2, AJAP1, DRD5, JADE2, TMEM38A, IL1B,
MOBP, TMEM175, GBX2, SLC19A3, CTRB1, SEC14L4, DCLK2, XCL2, ZKSCAN2, PTMS, EVPLL, DPY19L2P3, CXCL3, INKA2, RBP7, OXT, ELAPOR2, LGALS7, OLIG2, ARL5A, COX6B2, DICER1, UBL3, UNC93B1, KCNIP4,
LRRC56, ANGPT4, LOC728470, OVOS1P, SCGB3A2, CFAP57, CCK, PRSS56, ZBP1, INS, DNAJC6, CD274, ABCA5, KRT39, PPARG, FAR2P1, HGFAC, KCTD18, CKMT1A, LCE1C, TUBA4A, HMGB4, LCE1D, PPP1R16B, SLC30A3,
AARD, MME, FLJ12825, CIMIP5, SUCLA2, CRISP2, DOCK3, EEIG2, CXCL6, MTLN, NPY2R, CISD1, BMP8A, LGR6, DGKH, CCDC198, VGF, ASB16-AS1, NT5DC1, SPEF2, PRDX3, CAMK2N2, ORMDL3, KLRC3, TLR5,
PICSAR, FAM169A, NR4A1, USP54, UFSP1, PLAC4, CDKN2A-AS1, SLC26A11, CARTPT, MCEE, PHYHIPL, TBC1D3F, EVC, STAT4, CYS1, CROCCP2, PPARGC1A, DZIP1, AGTR1, GSTA1, WWP1, GAST, GNAT1, PGC, FECH,
PRAME, ACBD5, DYM, MMD, LILRA1, SYNDIG1L, OR5AP2, NPFF, SSTR3, SLC22A10, BNC2, LINC01346, PRRT1, MINAR1, DOCK10, CCDC140, KCNS2, TSHZ2, OR10J3, ERVV-1, TMEM191B, IGF2-AS, ADCY8, CHPF, VSIG10L,
F2, BMPER, TAFA5, HAGHL, SGTA, CDRT15P3, NRG2, ATN1, SUMF2, SOWAHA, RGS4, IRAG1-AS1, CD163L1, CTHRC1, TSPAN8, UCN2, TMEM82, DCAF10, PER3, KLRC4, MPP4, REV3L, OR1G1, RAB26, OR2L13,
OR2AG1, ZMYND15, NXPH1, MAP2K4, SNRPN, CDH18, ZNF362, JAK3, TTC9B, MSLN, CRYBA4, ALDOA, RESP18, PSMB11, COXFA4, CD101, RRH, ANKRD9, HPCAL4, RELT, MYCBP2, LHFPL7, CERT1, LOC100129361, PLA2G5,
HYCC2, ALDOC, TSPYL2, CBLN2, SCN2B, SPESP1, CHD6, SLC22A15, IL17RE, TAS2R30, AGBL1, CDKL1, C12orf71, SYK, CADM2, EGFR, FBXL17, LRRC41, OR4D10, TMEM233, CFAP221, MAB21L1, TCEA3, TSHZ1, EHD3,
RTN3, LOC554207, DLC1, ARHGEF10, MIER2, ADIRF, ACSL6, HEATR4, FAM13C, ETV2, SLC35F4, ALDH3A1, CC2D2B, KRTAP6-3, RHOXF1, MROH3P, TF, ANO3, UNC5B-AS1, ZBTB9, C11orf87, RALGAPB, DSCR8, IL36A, BBS5,
DNAJB13, ADAMTS20, SLC12A1, SERPINF2, CYP2S1, COL4A4, NXPH4, S100A3, FGF14, ATP12A, ZNF579, LOC646548, APOC2, FAM153B, PAX3, PVALB, KRTAP11-1, STAT1, OR2H2, POM121L12, SLC39A12, FAM167A, PPP1R3G, PAGE2, CCDC39,
OR2L8, LYPD3, SERPINA1, CLDN22, TFPI, PPP1R9A, VN1R64P, OLFM3, NAP1L2, DOCK8-AS1, BCHE, KLHL10, MCRIP2, ADAM8, GPR132, INGX, F5, ZNF415, ADGRL1, GNA14, HRH1, HDHD5-AS1, MIR22HG, FNDC9, IFIT1,
BIN1, MAGEL2, TRIM29, PPARGC1B, CYB561A3, XK, WNT2, GYG2, AP1S2, PPP1R3D, MYPOP, KIZ, BMS1, ALPG, TMEM229B, TXLNB, HS6ST2, SLC6A11, CCNP, DKK4, ODAD1, PRRT4, PCP4, SCGB1C1, HDHD2,
TRHDE, CAMK2D, OVOL1, RDH12, IL9R, IFITM5, SPON1, CDIPTOSP, OR5I1, LAD1, TOMM20L, ESM1, OSBPL7, SGCD, RNF144B, IL2RG, CPEB2, WFDC10B, IL1RAP, DNAAF9, LMO2, DLK1, FLJ32154, SLC32A1, AADACL4,
CFHR3, HTR2C, CAPN12, LGALS16, MT1E, PPP1R3E, HIPK4, TIMP4, HCST, LINC00597, SHFL, TESK2, LOC388882, ANK1, NCEH1, EYA2, LILRB3, KCNIP1, CCL25, KIAA1671, PRDM13, FGF7P3, MEI1, GARIN5A, FRMD7,
SCX, LOC100130264, NAPG, NRN1, ANKRD18A, NCAM2, OR4A16, PCDH20, MUC3A, IDH3A, ACSL3, EHBP1L1, TPH2, CAMTA2, HSPA4L, EVX1, TSLIG3C, FGF12, DNASE1L3, ATXN1L, RASGRP2, BAIAP2L1, PATE3, TNNT1, APOLD1,
C19orf38, LRRIQ4, ELMOD2, RAB27B, POLR3B, COX7A1, POM121C, GARIN1A, MED7, ARHGAP26, EFCAB13, H1-9P, IQCH, IFIT5, RARB, CIMAP1C, GABRA4, PMP2, LOC339059, PRL, CPA5, FAM223A, CD4, LGI2, CBLN1,
DHX58, ANKRD65, RASA1, LZTS3, MMP23A, NPHS2, ENDOD1, ZBTB7C-AS2, CENPBD2P, UBTFL1, OR10H2, AIPL1, ARL14, OGFR, IQSEC2, ACBD7, CNTNAP1, TAB3, ZIM2, TBC1D2B, TSPAN10, G0S2, NRIP1, NPTX2, ANKRD29,
NDNF, RHO, RUNX2, SULT1A1, HPR, TAFA3, COG6, CLEC2L, SLC25A25, GOLGA6C, SEL1L2, ANKRD20A12P, GKAP1, MINAR2, HTR4, IHO1, ACOXL, HCP5B, MGC12916, TRIM49, SV2C, GPLD1, MT1M, CD1D, CLPS,
ALX3, TDRD12, TMEM214, NR6A1, SPMIP9, SLC7A10, OLIG3, WWC2, KL, TRPC5OS, GLS2, CELA2A, KCNH6, SUN5, CFHR5, TLCD1, TIRAP, PON3, OR4D6, NMB, ITGB6, BBS7, POLM, CLC, TNNI1,
RGS21, PEX26, LOC644135, TRAPPC13, GJD4, GAD2, SCN7A, SLC44A3, CXCL5, SEMA6D, KANK3, GAL3ST1, DPY19L2, HBQ1, LINC00515, PPP3CB, RORA, CLEC4G, PP14571, CDH3, ADA2, DEFB1, SF3A2, MTX2, PWAR5,
RBMS3, RTN4, PDZD2, OR7G3, SLC71A3P, TBXT, TMEM191A, ACAP1, RAB31, OR8K5, MARCHF11, RAMP1, TRIM22, PKNOX2, DUOXA1, GPR157, GLMN, LRRC26, OLFM4, KHDC3L, BDKRB2, DCPH1, CACNA1A, ANKDD1A, AGR2,
HTR3C, ZNF672

Low expression (681):
RPAIN GCC1 XPA RPP14 DDAH2 ARMC7 FSAF1 MYO1D PLEKHG2 ANKRD44 PXMP4 PRM1 SLC13A3 VRK3 GGTLC1 DHX38 LOC100130987 PCNX1 TTLL10 JPT2 OR4D5 TSLIG2 MIF4GD THOC5 CSTF2
RBFA POLR3GL CRNKL1 SLC4A11 NAA40 MKS1 ZMAT2 CSRP1 ABCD1 SPRR4 UBN1 USP39 PARP1 CENPI RABGAP1L CTAGE15 STT3A PMS2P3 ALG9 CEP41 CLDN14 EFNA2 ARID3A ZNF717 DDB1
GRIK5 SLC35D4 COMMD4 ZNF563 TAX1BP3 OSBP2 DHRSX GLI4 ALPI HNRNPK HNRNPM SPRTN AKR1C6P LOC645937 HNRNPLL CEP89 TPM4 GLYCTK FLNB LRRC42 PKN1 LOXL3 C7orf57 ODC1 SYNRG
CNOT3 HNRNPUL2 ALKBH1 ALYREF ZNF490 NUB1 ARMC5 SMARCE1 GOLGB1 CPNE3 HNRNPAB KLC1 CAPN1 NHEJ1 FBXL12 OR5D14 UFD1 CBX8 UBE2I MAPRE1 ENTR1P2 UMPS NCLN WWP2 SSH2
RIMKLB CASP2 LOC150776 POLR2G ZNF785 ELOA ZGPAT NCBP2 ILKAP KRTAP15-1 MMAA AP1M1 LENG1 SLC9A3 MDC1 TFDP2 MLLT3 MOB3A MED22 RP9 PPAN-P2RY11 BMS1P2 FAM222B THAP7 BRD8
MTMR14 HSCB GIPC1 FFAR2 DNAJB6 PHF21A MEN1 UNC13B CDV3 DNAJC1 KCTD5 NLK CDON ATF4 SUMO3 ABL1 FLJ37035 CEACAM22P EMX2 WDR5 FAM221B REXO4 PSMA7 TEKT4 TNS2
ZNF549 SNRPF MTX1 OGG1 CTDSP2 TAF15 LUC7L LOC441601 SET PWP2 GRK2 SREBF1 PHACTR4 BUB3 INCENP TRAPPC6A KDM4B DIDO1 TIMM10B STYXL1 SIVA1 LINC00313 PDCD6IP TRUB2 RTRAF
PLSCR3 PTBP1 FLNC RAD54L2 UBALD2 OARD1 RBM10 ZKSCAN5 EMILIN1 CST6 TMED9 ATP10A MRPL16 SIRT7 UPF3A NBPF1 IGSF9 MAF1 C1orf56 JMY ADGRG6 GTF2I ZNF35 EP400P1 H1-8
SEPTIN7P2 KCTD10 STATH PRPF19 YLPM1 RALY LHX6 HDLBP XPO7 SNRPB2 CEP162 SLC45A3 EPS15L1 CWF19L1 RMND5B HSPBAP1 FAM50A CPSF4L GMEB1 PAGR1 S100Z LOC100288315 NUDT5 MEPCE EXOSC6
FKBP1A C1orf50 UGT2A3 RNF40 ALG3 SNRPC SAMD1 MLYCD CATIP SUN2 LAMA5 MRGBP PPP4C MICU1 CRB2 IDH2 SUN3 THG1L ISY1 RSRP1 CYB5R1 MSX1 MS4A1 HINFP MANF
TMED4 XAB2 CHMP4A ARL2BP RNF214 LOC643441 CLN8 KXD1 CCDC22 EMC3 GEMIN8 EXOSC10 METTL23 AFMID LCE3D ENTR1 OGFOD3 OR10G4 GNAI2 VOPP1 NVL AFG2A FAM74A1 CHPF2 SLC9A3-OT1
PIGO ANP32CP MRRF ZNF629 SAP30BP AUTS2 GNB1 UBE2H GTPBP4 KMT5C ZNF274 EIF5B LOC148413 MBD3 H2AZ1 SCAMP2 PCSK4 NRAS RTL8A SSRP1 ZNF286A POMK MICAL1 CIRSR HELLS
SNRPCP2 CCT6A2P SNF8 XRCC6 RNF34 HMG20A NLRC3 YTHDF2 ZNF426 GABARAP PRSS22 DDX3Y YWHAEP5 ORC2 RSKR LYG1 RAN ZDHHC20 TOP6BL RSU1 XRCC6P5 TANK RRP7BP SELENON TRIM68
ITSN1 TRAIP DDX39A DCAF11 FADD LUM IQSEC3P3 THADA HDAC3 ACTR5 ZNF335 AMOTL2 EIF4A1P6 DDX47 FAM149B1 ONECUT1 NUCLEOLIN WRAP53 RASSF9 RPA2 SRSF3 DPYSL3 GSR PPP1R8 GABPB1
GLYATL3 MRPL51 GTF2H1 ELP2 ABRAXAS1 HM13 TMEM186 GALNS DNAJC17 ACTR2 COLGALT1 CPNE1 ZNF295-AS1 LY6G5B RAB5C AP4B1 RUFY3 FXYD6 TBX1 SNRPD1 RFC2 EME1 TPM1 EP400 TMEM39A
PABIR2 RELA SOX5 TXLNA TRIT1 MAPK7 KRT7 SLX1A RNPS1 POLR1C GIT2 EIF2AK1 TCHH SRSF4 ADAM22 FAM86C2P RCC1L MARCO COPZ1 RNF32-DT TXNL4B DAZAP1 ATIC ACOX1 EIF4EBP2
RNF8 ARAP3 PSMD3 PRXL2A DIAPH3 BCL9 FUS NPFFR1 CRCP CRLF3 CC2D1B PSMC3IP RRP7A CYTH2 ZNF840P ARPIN RANBP1 CLDN17 CSNK2A3 XPNPEP3 TXLNG EIF4E2 RFWD3 TMOD3 ZBTB20-AS1
SELENOS FRG1 GTF3C6 ALG8 DNM2 APAF1 ALMS1P1 GVINP1 CDC34 MUS81 NR0B2 EIF4A1 MVB12A LSM14B LOC728175 SART1 CACNG6 KRT33A PSMG3-AS1 SPG21 CDK11A TUBA1C KCNRG JAML DLL1
SMPD4 ANP32AP1 TAB1 DHX8 CLASRP GTF2F1 ICOS CBX3 TSEN34 MED18 RTL10 CCS CCDC9 NASP CERS1 MAPKAPK5 UBE2R2 ZSCAN25 ARHGAP27P1 JRK POLR2D CENPW CYBC1 ZBTB17 CENPT
SRRT KMO PCBP1-AS1 AMIGO3 UCK2 ADAM30 LOC391722 RABL6 IWS1 DCSTAMP PUS10 FAHD1 SLC38A9 DNTTIP1 YWHAE CCDC50 SH3GL1 GANC AFF3 LAMTOR2 RDH13 CLP1 PBDC1 ATF1 LEKR1
COG2 PPP6R1 MACROH2A1 ITGB1 USP9Y ZNF443 DNAJC2 PAN2 DDX23 CAPNS1 CCDC28A AKT1 SLC28A1 CCNB3 MXI1 CHMP7 LUC7L2 LOC100129492 FRMD4B ZNF528 PCNT SAP30L GTF3C5 TAF1C ZNF638
SELENOH ZNF764 SEC11A DBN1 HNRNPUL1 ANKRD11 IL13 LRIG2 ERMARD DUS3L IK SOX4 SNAPC3 TARS2 MS4A6A SUPT20H WASHC3 PDIA6 LOC100294391 SP2 FIRRM RPAP1 SEC61B SRR TRIM60
VPS37C PSMB1 EHMT1 BTBD8 SCARB2 C12orf43 PCDH12 YIPF3 GATAD1 SEMA6C ZNF207 OS9 RNPEP MSTO1 RAB11B FBXO42 LOC100147773 HSPA13 PFN1P2 ALMS1 EIF3A PHF3 CHKB RPN2 ARRDC3
CBX2 MN1 ZMYM5 SNRNP40 CSNK1A1P1 CLPTM1 TRMT61A EI24 H2BW2 SEC63 DMRTA2 MRPL9 PPIL2 TMEM198B HAUS7 LINC01547 QRICH1 PDCD11 UTP3 STK4 RFX2 TFIP11 RAB8A CD52 CA7
PRR13 TRIP13 SAFB SKIL B9D2 RTEL1 SEC61A1 ASCC1 PRORP RECQL ZNF561 ARGLU1 PCIF1 U2AF2 IDE GTF2H4 CTCF AIRE STX6 ABCF2 CUEDC2 ZNF585B CFI PRPS1L1 PABPN1
MAGOHB CELSR2 ZCWPW2 LOC401777 CFL1 ASB7 SORT1 KRTAP9-3 BFAR CP CNPY3 UNC45A LEAP2 UBD NAIP NRBP2 IGHG4 PKD1 PRKX ADD1 PTH SEC13 HNRNPA0 GNPAT PRDX1
ADISSP WDR86 GPKOW ILF3 RBM6 KRT15 SPATA31C1 POLR3A KCNJ5-AS1 MIA2 SNX1 BRI3BP SLC13A4 TRA2A EIF2AK3 EEFSEC GMIP LLPH SUPT5H THOC6 TOR1A HAAO NCOA5 WDR59 LOC100130357
DRC4 SYNCRIP SGCB IVL PTPN21 HNRNPD

Gene set: spinal trigeminal nucleus
